acyl-CoA oxidase activity
Candida dubliniensis CD36, Gene Ontology annotations

Catalysis of the reaction: a 2,3-saturated acyl-CoA + O2 = a (2E)-enoyl-CoA + H2O2.

Identifier: GO:0003997
Parent terms: is a oxidoreductase activity, acting on the CH-CH group of donors, oxygen as acceptor
Aspect: molecular function
Evidence codes: IEA electronic annotation

Genes annotated directly (3):
- POX1 (Pox1p): enables, IEA
- PXP2 (Pxp2p): enables, IEA
- POX1-3 (acyl-CoA oxidase): enables, IEA
